Relations of Homo sapiens TUBBP2 in curated interaction databases, through Pathway Commons

TUBBP2 interacts with FBXW7 (BioGRID) [PMID 25720964].